GeneRIF Biological Term Annotations
Organism: Homo sapiens
Source: Harmonizome
Statements describing functions of genes distilled from biomedical publications

## xpln
Genes: ARHGEF3, RHOA, RHOB, RHOC

## htra4
Genes: GCM1, HTRA4

## pal3
Genes: PPARG, REN

## amputation
Genes: HSPA1B, HSPA1L, MIR16-1, TNNT2

## nanos1
nanos homolog 1 (Drosophila).  (NCBI Entrez Gene Database, 340719)
Genes: CYP26B1, NANOS1

## xirradiation
Genes: GATA3, JUN, RAD17, SELE

## xrcc1arg399gln
Genes: APEX1, ERCC2, OGG1, XRCC1, XRCC3

## dok3
docking protein 3.  (NCBI Entrez Gene Database, 79930)
Genes: DOK3, GRB2, INPP5D

## pul69
Genes: CCNT1, CDK9, EIF4EBP1

## amt
aminomethyltransferase. This gene encodes one of four critical components of the glycine cleavage system. Mutations in this gene have been associated with glycine encephalopathy. Multiple transcript variants encoding different isoforms have been found for this gene. [provided by RefSeq, Sep 2011] (NCBI Entrez Gene Database, 275)
Genes: AMT, GCSH, RHCG

## dyt5
Genes: GCH1, GCHFR

## kdm8
lysine (K)-specific demethylase 8. This gene likely encodes a histone lysine demethylase. Studies of a similar protein in mouse indicate a potential role for this protein as a tumor suppressor. Alternatively spliced transcript variants have been described.[provided by RefSeq, Feb 2009] (NCBI Entrez Gene Database, 79831)
Genes: CCNA1, KDM8

## attgtg
Genes: ABHD16A, BAG6, PRRC2A

## yif1a
Yip1 interacting factor homolog A (S. cerevisiae).  (NCBI Entrez Gene Database, 10897)
Genes: YIF1A, YIPF5

## smyd2
SET and MYND domain containing 2. SET domain-containing proteins, such as SMYD2, catalyze lysine methylation (Brown et al., 2006 [PubMed 16805913]).[supplied by OMIM, Nov 2008] (NCBI Entrez Gene Database, 56950)
Genes: ESR1, HSP90AB1, RB1, SIN3A, SMYD2, TP53

## acn
Genes: AKR1B1, CXCL2

## d172
Genes: F2, PROC

## substanceindependent
Genes: DRD1, DRD2

## rfwd3
ring finger and WD repeat domain 3.  (NCBI Entrez Gene Database, 55159)
Genes: MDM2, RFWD3, TP53

## uchl5
ubiquitin carboxyl-terminal hydrolase L5.  (NCBI Entrez Gene Database, 51377)
Genes: UCHL5, USP14

## vanadate
Genes: ABCB1, IL6, TDP1, TNNI1, TOP2A

## xaf1c
Genes: XAF1, XIAP

## paf1leo1
Genes: LEO1, PAF1

## artemisdnapkcs
Genes: DCLRE1C, PRKDC

## d5d
Genes: FADS1, FADS2

## ikkalphabetanfkappab
Genes: NFKB1, PTGS2

## slc37a1
solute carrier family 37 (glucose-6-phosphate transporter), member 1. SLC37A1, a member of the sugar-phosphate transport family, transports glycerol-3-phosphate (G3P) between cellular compartments for its utilization in several compartment-specific biochemical pathways.[supplied by OMIM, Jul 2004] (NCBI Entrez Gene Database, 54020)
Genes: SLC37A1, SLC37A2

## p530l
Genes: DKC1, TERT

## xbp
Genes: GSTP1, XBP1

## calcrl
calcitonin receptor-like.  (NCBI Entrez Gene Database, 10203)
Genes: CALCRL, RAMP2, RAMP3

